Organism: Canis lupus familiaris
Source: Gene Ontology annotations
Aspect: biological process
Evidence codes: IBA biological aspect of ancestor; IEA electronic annotation; ISS sequence or structural similarity

Genes annotated directly (3):
- CCDC40 (coiled-coil domain 40 molecular ruler complex subunit): involved in, IBA; IEA
- TBX2 (T-box transcription factor 2): involved in, ISS
- TBX20 (T-box transcription factor 20): involved in, IBA

Genes annotated directly: involved in, IEA (17):
ENG, NPHP3, MESP1, ASB2, GATA4, IHH, SMO, FOXH1, NOTCH1, TGFBR2, LOC609612, DVL2, DNAAF1, DNAAF19, DVL1, NOTCH2, PKD2

GO term: heart looping
The tube morphogenesis process in which the primitive heart tube loops asymmetrically. This looping brings the primitive heart chambers into alignment preceding their future integration. Heart looping begins with dextral-looping and ends when the main regional divisions of the mature heart and primordium of the great arterial trunks become established preceding septation.
Identifier: GO:0001947
Synonyms: cardiac looping
Parent terms: is a embryonic heart tube morphogenesis; part of determination of heart left/right asymmetry
